microRNA set: positive regulation of cardiac muscle contraction
Species: Homo sapiens
Database: miEAA, miRPathDB GO Biological process mature

microRNAs (1):
- hsa-miR-133a-3p
